Organism: Homo sapiens
Source: Harmonizome dataset TargetScan Predicted Nonconserved microRNA Targets
Set type: microRNA
Association: target gene-microRNA associations predicted using nonconserved miRNA seed sequences
Measurement: association by computational motif search

Genes (668):
C4orf33, BORCS7, PRDX6, SLC5A1, CFHR1, NBN, PIGA, THAP2, UGDH, CFAP47, FRMD6, SAMD8, PPP1R15B, PCDHA9, MAGEB4, SNCA, MNAT1, LSM8, ZFY, KRT28, LRRC58, CCDC28A, DISC1, MICU2, SESN3,
CD36, DHRS7, PMP2, MORC1, SLC28A1, SLC44A5, PCGF6, ZBTB34, CLIC2, RNF111, HSPA13, NUDT4, PEX19, OPN5, GPR83, SPIN2A, CCN1, SLC35A5, RPS27L, ADGRL4, CFH, UFSP2, NDN, MTARC1, RAB21,
CARD19, VKORC1L1, MELK, ZNF33A, TOGARAM1, SDC2, NSUN6, TCP10L2, CLEC12B, MMS22L, LONRF1, VN1R1, VSX1, LCLAT1, CFHR2, CISD2, VPS13D, TBC1D4, HSD17B4, SLC16A10, SNAP91, TBC1D32, GPR34, PPAT, ANAPC7,
TMX1, MTX2, TEX36, FABP2, LYVE1, ELOVL7, RBM46, DCT, C2orf15, ZNF680, ZNF230, GOLGA6L10, GOLGA6L9, C1GALT1C1, RAD21, LDLRAP1, LGALS12, CYP3A43, B3GALT2, LOC100505549, PASK, CLDND1, SLC30A6, PLRG1, SLC9C2,
ELK4, PNMA2, KRR1, CCDC148, BUB1B, COBLL1, HGD, TBC1D8B, TXNDC9, UNC45B, SARAF, MEAF6, PPP4R1, ZC3H12B, GPR37, CXCL14, USP10, SLC35A3, TMEM183A, PNPLA4, SYTL2, NCKAP5, HMG20B, C8orf34, UPP2,
SEM1, KIF16B, RICTOR, RPEL1, TMEM39A, ZNF33B, SPMAP1, ACSL6, DTWD1, NTRK2, TMEM158, KLHL2, FLVCR2, PATJ, SVIP, KHDRBS2, HECTD2, PLA2G4E, RAD51AP1, ASAP2, CIP2A, CDC14A, KIAA0825, TTF2, GTF2H2C,
ABCA5, ZNF69, SPCS2, EME1, ARL13B, ABHD16A, ZIC1, NAA50, NKAIN3, ST6GAL1, EWSR1, ANGPT1, WDR36, SCAPER, XRCC4, RBM44, ANAPC5, LRRCC1, ATP10D, LPAR6, GTF2H2C_2, BCL2L11, GTF2H2, TMEM9B, ST8SIA2,
HERC4, ANKH, NDUFB5, BLTP1, ABI1, CES1, CIART, LAMA2, PHF14, BCL10, NHLRC2, ADAM28, SNAP47, IL31, HLA-C, POGLUT3, ZNF558, BTBD9, PRRG4, USO1, SLC25A13, BARX2, ZBED4, PRR23C, SAXO6,
SLC6A14, ASCC3, ERMAP, C9orf72, REST, TIGD7, ZNF180, SNX3, PF4, SLC20A1, NIT2, GOLGA8B, C10orf88, ENPP4, IL2RB, CYLC2, GOLGA8A, FBXO43, EXOC1, LCORL, ICE2, ZNF284, STMN1, SNAI2, PRELID2,
NYNRIN, TMEM14A, LIN28B, ALG10B, CCSER1, C17orf75, RLIG1, SUGP2, RCN1, UHMK1, PHF20L1, CRLF3, ZBTB38, NUP54, THAP6, CPLANE1, TTC39C, AFG2B, HMMR, FRAS1, CYP2C9, UBE2V1, DHX40, ADAMDEC1, HEMK2,
ARMCX3, IL15, IFT70A, MTHFSD, ANKRD54, EMB, SLAIN2, PCMT1, EPCAM, PEDS1-UBE2V1, ANKRD50, CCDC150, SERPINI1, GJB6, TRAPPC6B, MS4A2, MAGEE1, ARL5B, FNIP2, PRR23B, NELL2, CAPN14, ZNF12, LURAP1L, TRMT13,
NEO1, PEDS1, KPNA3, NECTIN2, RSBN1, SHISA2, ETFA, HSD17B11, PRKAA1, TNFSF11, UBE3C, FLJ45513, SULT1A4, SULT1A3, GOLGA6A, GOLGA6B, GOLGA6C, ZNF800, TRPC6, SC5D, KLHL28, TAF12, SETDB2, WNT16, F13B,
GLI3, PLOD2, ADAM17, PHACTR3, SPTLC3, ANO6, LAP3, WDR11, PGRMC2, NOTCH2, SMC6, PRR15, STMND1, LZIC, TRIM23, MRPL3, CD300LF, PACRGL, PRSS12, MORN4, C7orf33, EYA1, SBSN, RFFL, TRIML2,
TASP1, TNR, FAM76A, CLDN10, OTUD4, TOR1B, TSC22D2, BRD4, CYP1B1, ADAM10, FMN2, TNFAIP6, FOLH1B, SNX7, GCSH, RS1, GGCT, GLS, NUBPL, NAB1, SCG3, NIPSNAP3A, ODF2, XRN2, NDST3,
RNF148, PIGV, FASTKD2, PPM1D, OBSL1, GOLGA6D, OARD1, GAS1, LY6G5C, SQLE, SP100, ANKRD7, UQCRH, ZNF566, RNASEL, SECISBP2, STX3, FOLH1, NTNG1, PPP1R12A, MCIDAS, NIPSNAP2, ACLY, BMP2, TPP2,
ZFYVE21, PDXK, ST18, KRTAP9-2, TULP3, SFXN5, SF3B1, PPP3CC, ZNF783, C9orf40, KLC1, ITGB5, CHRNA6, CDS2, IQCH, RNF146, SPICE1, SYNCRIP, IBTK, TMT1A, SYCP1, C8orf44-SGK3, SH3GL2, ACAD11, TOR1AIP2,
WEE1, NSMAF, SCD5, CSF1, FBXO48, RFK, MMRN1, MUC15, KIAA0319, DYRK2, TBL2, DLGAP5, PER1, LGR4, YIPF4, NQO1, PPM1B, CALCR, TAF5L, HMGN1, STX7, PAK5, ZNF286B, SGK3, WASL,
CCNI, FNDC9, PDS5A, LMAN1, UQCRHL, CFAP97, EEF1AKMT2, AGFG1, KRTAP9-8, MTMR6, CDNF, ZMAT3, DPY19L1, KLHL13, HSF2, CSTF3, RBMS1, TMEM127, RAB27A, SSR3, ARFGEF2, FRK, ZFYVE16, LIN7C, TPD52L1,
CFAP52, ALKBH7, HOXD8, PWWP2A, ANKRD65, SLC17A6, VIT, ZNF830, OTUD6B, BIRC6, CADM2, GULP1, PDE8A, PNRC2, FKBP5, EBF1, CLIC5, SLCO1B1, ZNF451, STX2, IRX5, LYRM9, IDS, GNPTAB, MAGI2,
LRCH1, ZNF627, RCCD1, TMIE, WTAP, ZBTB1, ZFP64, SLC44A1, POLK, CFAP300, PRR5L, NPHP3, LECT2, KIAA0753, TPI1, MTMR9, SELENOP, NADK2, EPHA3, THUMPD1, CASD1, SMURF2, SREK1IP1, CSGALNACT1, HNRNPA1L2,
EIF5A2, MAGEF1, TRIM37, TRMT9B, SLC16A1, DCLK1, DIO1, CD2AP, SMIM8, ANKRD6, TNFAIP3, HEMK1, SUGCT, LOC643802, HEYL, RAP2A, RASA1, STARD4, SYBU, ERCC4, PCDHB2, CBX2, PRDM1, PPP2R2A, TECPR2,
FEN1, CRISP1, CKAP2, MS4A7, HSDL1, HIVEP1, CBR4, DLGAP2, RNF144A, STXBP1, KCNQ1, FAM185A, NOC3L, HMGB1, HNRNPA0, SPIN1, LZTS1, LYPLAL1, ZNF641, GARRE1, CCDC66, TMC5, PPIL4, PAN3, PCK1,
AKAP5, ESYT3, PERP, KIF4B, PLPPR5, LEPR, TTC8, SLC25A3, CYP24A1, PSMG4, MAGEB10, EEF1AKMT3, ACBD3, PRMT6, VAPA, AHR, CPNE8, ST8SIA4, FGFR2, COL11A1, RAB29, VRTN, LGALSL, CREM, F11,
ZNF354A, PTPRK, CD3E, CFAP161, MMGT1, PRKCQ, CLIP4, TNFSF9, DHRS2, PTER, PCDHB13, APEX2, PRP4K, ZNF365, DRAM1, VEGFA, CLLU1, KIAA1328, ALOX5, SGPP1, XKR9, BRWD1, PLK4, CFAP276, SULT1A2,
ALDH18A1, DYNC2I1, MYCT1, AVPR1A, GMFB, RASEF, POLR1D, CBLN4, KIF4A, TMEM41A, NIN, SAMD3, KIAA0930, USP15, PCDH10, APP, HINT3, ZNF638, ZNF10, DDB2, C5orf15, PRKCD, DNAH5, BOD1, ZNF407,
GPR18, TUBB8, ITPK1, RASSF8, SPOP, TMEM220, LARP6, CNKSR2, LZTFL1, TFAP2B, SPTBN4, CDC42EP3, FAM156B, PPP1CC, EFHD1, FOXO1, METTL21A, SRSF3, PGR, ZNF586, SPEF2, NARS2, HACD1, GABRB2, KBTBD3,
FZD6, STK17A, SLITRK4, HSBP1, FAM156A, FBXL17, SYNE2, KAT6A, ZBTB43, TAC1, CD164, SRGAP2, MMAA, SSR1, KITLG, CUL4A, PARP9, DOCK8

Gene list: hsa-miR-4719
Link: http://www.targetscan.org/cgi-bin/targetscan/vert_70/targetscan.cgi?mirg=hsa-miR-4719
